# PMC6362586 F4

Organism: Homo sapiens
Source: Enrichr library PFOCR Pathways 2023
Set type: genes read from a pathway figure of a published paper
Resource: https://pfocr.wikipathways.org/

Genes (19):
AR, MCL1, DIABLO, NGF, BRCA1, TGFB1, FYN, IL7, ASL, BCL2, SNAI2, ENSA, FASLG, RNF34, TIMP3, PTEN, TRAF1, BAG3, FAS

Study: PMC6362586
